Motor Cortex-cluster-VIP+ CBLN1+ Layer 1-3 GABAergic Neuron
Homo sapiens, Enrichr library Azimuth 2023

Set type: marker genes of a cell type
Resource: https://azimuth.hubmapconsortium.org/

Genes (9):
- CBLN1 (cerebellin 1 precursor)
- HTR2C (5-hydroxytryptamine receptor 2C)
- LINC01322 (long independently transcribed non-coding RNA 1322)
- SHISA8 (shisa family member 8)
- SOX2-OT (SOX2 overlapping transcript)
- SOX5 (SRY-box transcription factor 5)
- TAC3 (tachykinin precursor 3)
- VIP (vasoactive intestinal peptide)
- ZBTB20 (zinc finger and BTB domain containing 20)
